# t30-blood-rna_male_1w

Organism: Rattus norvegicus (genes given as human orthologs)
Source: Harmonizome dataset MoTrPAC Rat Endurance Exercise Training
Set type: tissue sample
Association: gene-tissue sample association by differential expression of gene across tissue samples
Measurement: gene expression by RNA-seq

rat tissue sample identified by [tissue]_[sex]_[age in weeks] (Molecular Transducers of Physical Activity Consortium)

High expression (199):
SPTBN2, YBX2, SLC16A10, SLC25A16, SPTB, AP2A2, ATP5F1B, TINAGL1, CCNI, ELL2, EMB, CEP89, RNF187, AGAP1, HK1, FECH, EPB41, SDC3, DENND5A, SPTA1, SLC25A37, ANK1, PTP4A2, ARL2BP, MTMR3,
PIP5K1B, CENPW, MEMO1, SLC4A1, MKI67, DLST, SIK3, RNF5, PNPLA8, AMFR, HMBS, GCH1, USP15, MXI1, UBAC1, TMCC2, PLEKHB1, MAP3K7, SVIP, RALBP1, DCUN1D1, MMP15, CEP83, ARPP19, ECHDC2,
VILL, IGFBP1, AGMO, BMP2K, PLCE1, CYP7A1, CDR2, AKT2, AGO2, PTDSS2, UBE2O, FN3KRP, RSAD2, PKN2, TMEM184A, ACSL1, ARHGEF12, R3HDM4, SLC25A20, UBE2S, REXO2, E2F2, MAX, LMNA, HBS1L,
VOPP1, ZFPM1, CTSB, ASNS, TMF1, FIS1, PPP1R13B, TRAK2, CIBAR1, IFRD2, MAZ, TSHZ3, RB1CC1, ATOSB, UBE2R2, RAB3IL1, GPX4, WDR26, TK1, BCAS2, USF3, LPIN2, TIMM17B, RFFL, TMEM144,
FOXO4, TFDP2, PLCL2, UBQLN4, DNAJB6, TMEM183A, ST3GAL5, WIPI1, SPECC1, IRGC, NR1I3, NDUFB8, RIOK3, PLEKHO1, EPN1, MAST2, NATD1, CAT, BCL2L1, TUBB4B, RAPSN, GLTP, ISCA2, NUDT4, BOLA3,
USP4, SEMA3C, SPR, CEP104, PTTG1, STXBP1, EEF1E1, BIRC5, GCLM, COX6A1, NADK2, PHOSPHO1, CTBP1, BAG6, WASF2, MYO1B, MFF, CHP1, FAM220A, ARF5, HINT1, TOM1L1, CARHSP1, CD59, DHRS11,
SLC25A51, PABPC4, TOP1, PPM1A, FAM89B, KMT5A, LIG4, TSC1, TSPYL1, RBM33, TSN, AHSP, SNCA, BCL2L13, HAGH, CDKN3, DMTN, GABARAPL2, MICAL2, AQP1, SNX3, SLC6A9, RMND5A, PIM1, ABCB10,
PABPC1, WDTC1, RPS6KB2, MARCHF2, GATA1, CNBP, RAB6A, CDC34, IQSEC1, TSG101, SMOX, TPRG1L, CUL4A, CENPB, TMEM86B, ISCU, RAB5C, RNF123, CREG1, UBE2M, ARHGEF37, IRAK1, GPR4, CUX1

Low expression (9):
- HNF1B (HNF1 homeobox B)
- PNPLA2 (patatin like domain 2, triacylglycerol lipase)
- CD79B (CD79b molecule)
- LRTM2 (leucine rich repeat transmembrane protein 2)
- GNMT (glycine N-methyltransferase)
- AADAT (aminoadipate aminotransferase)
- ART4 (ADP-ribosyltransferase 4 (inactive) (Dombrock blood group))
- S100A16 (S100 calcium binding protein A16)
- DPYD (dihydropyrimidine dehydrogenase)
